Cancer stem cell, Brain, oligodendroglioma
Homo sapiens, CellMarker 2.0

Papers: Single-cell RNA-seq supports a developmental hierarchy in human oligodendroglioma. Nature 2016 (PMID 27806376)
Tissue: Brain
Condition: oligodendroglioma

Marker genes (11):
- EGFR (epidermal growth factor receptor): single-cell sequencing (PMID 27806376)
- SOX11 (SRY-box transcription factor 11): single-cell sequencing (PMID 27806376)
- ASCL1 (achaete-scute family bHLH transcription factor 1): single-cell sequencing (PMID 27806376)
- CHD7 (chromodomain helicase DNA binding protein 7): single-cell sequencing (PMID 27806376)
- SOX4 (SRY-box transcription factor 4): single-cell sequencing (PMID 27806376)
- TCF4 (transcription factor 4): single-cell sequencing (PMID 27806376)
- SOX2 (SRY-box transcription factor 2): single-cell sequencing (PMID 27806376)
- CCND2 (cyclin D2): single-cell sequencing (PMID 27806376)
- BOC (BOC cell adhesion associated, oncogene regulated): single-cell sequencing (PMID 27806376)
- NFIB (nuclear factor I B): single-cell sequencing (PMID 27806376)
- CD24 (CD24 molecule): single-cell sequencing (PMID 27806376)
